Organism: Homo sapiens
Source: Harmonizome dataset CCLE Cell Line Gene Expression Profiles
Set type: cell line
Association: gene-cell line associations by differential expression of gene across cell lines
Measurement: gene expression by microarray

High expression (335):
HORMAD1, TPM3, OR2F1, SACK1H, CMBL, RAD1, DNAJC21, LOC100631378, LINC00299, GOLPH3, LMO7, LOC100506558, OR4D1, YME1L1, KHDC1L, ZPBP, RICTOR, CIMIP6, CACNG7, TMEM267, TCIM, SPICE1, TCF24, BASP1-AS1, MPP7,
LOC100506999, MAFK, KRTAP4-1, LOC401324, SRD5A1, CCT8, CCDC7, STEAP4, MIR9-1HG, KSR1, WWC2-AS2, LOC100505570, SNORD8, LOC100507419, BRIX1, FBXO39, SOFU1, KIF5B, LINC00319, C5orf34, CBLIF, RND1, POU3F4, TAT, SPATA31F2P,
LOC100507630, OXCT1, AHR, GRIK1-AS1, PRKAA1, NDNF, AKR1D1, TXNDC2, GIPC2, RIT1, TDRKH, DIRAS1, CPS1, TRPV1, WDR38, RIMOC1, ODR4, NLRP14, HAR1A, JTB, FBXO4, OR2L2, FKTN, LTN1, KANK3,
MAP3K8, HTR1E, VPS26A, CPS1-IT1, XAGE3, MATCAP2, LMOD2, ATF1, LOC729506, NSUN7, KLF17, TOB1, MARCHF6, DPY19L1P1, PP2D1, H1-8, PRB3, LOC253573, LILRA4, LOC100288123, ZG16, DGCR5, GPR180, GON4L, CYLC1,
PDCD6, INS, MYL12A, STK31, LILRB5, GPR37, PACSIN1, TM6SF2, BMP2, SCEL, ABHD3, DROSHA, INSL4, TP53TG5, SLC16A11, KIF20B, SELENOP, ITPRID1, SHTN1, TXNRD1, TICAM1, ARNT2, COL24A1, NIPBL, OPN3,
WFDC10A, NCKAP1, EPHX3, IL3, PZP, PRB1, FBXL13, SNAPIN, DMRTA1, USP43, ZNRF2, SUGT1P1, SCNN1A, HJV, EID3, ICE1, TSPEAR-AS2, TCP10L, TSGA13, LILRB3, TGIF1, CNGA4, CEACAM6, VWA3A, NADK2,
LINC00314, ARL10, CUL2, CYP2B7P, LPGAT1, MANSC1, DCD, PCDHAC1, SP8, FDPS, RPS16, GLP1R, ESX1, INTS3, GARIN4, FHL5, PRG4, CXCL16, CALR3, ANKRD60, SEMG2, PEX13, ICMT-DT, LOC100506790, SPEF2,
CSHL1, CDX4, SMNDC1, APRG1, ZNF843, MASTL, GREP1, MINDY3, SLITRK5, HGSNAT, PCDHB5, MYADML2, CACNA1S, ZBTB35, TTC23L, DYNLT2, NMRK1, STAM, NCCRP1, CECR2, C8orf34, AKR1C2, CALCA, LOC100128840, LOC100507560,
FGG, GOT1L1, ATP2C1, TIPARP-AS1, C5orf22, LSM5, ART1, KIAA0319, TC2N, RBMY3AP, C1QTNF12, FAM50B, CCDC77, SPATA31D1, OSMR, SNX27, NUP155, RASD1, TTC33, YIPF4, KRTCAP2, NR1D2, SLC45A4, SCT, F13B,
ZSWIM2, SFTPD, RSPO3, LOC100506236, SDR16C5, EFR3A, HDGF, LOC221122, GSDMC, WDR31, PKIB, LRRC74A, EIF4E, UGDH, FAM81B, WAC, PRTFDC1, APCS, MYO15A, PRDX1, GLUD1, HAL, LOC100287896, LILRA5, HNRNPL,
DHTKD1, IBTK, TREM1, CSN1S2AP, NMB, SLC5A11, NAT2, CXCR6, CCL27, PPIL6, WNT9B, FGA, GCLC, TDRD5, GAST, LOC100506489, SLFNL1, LINC02907, TAS2R5, NPR1, HSPA1B, CPA1, ARG1, ACBD5, NR4A2,
RUSC1, LOC284788, STYX, TEX13A, TFF1, ZNF501, CACNG2, LRRCC1, LAMTOR2, HEATR4, TREML3P, BPIFA2, DSCAM-AS1, GREB1, DIP2B, HMGB3, EAF1, PEG3, NXF5, CYP2A6, MCF2, ADPRHL1, KRT24, ACP4, IQCF2,
TTC16, LY6K, KIF13A, PPP1R3F, ENPP7, C8orf74, STYK1, CASP9, STX19, CMA1, LOC339685, ZSCAN31, UBE2W, GLYAT, MYF6, PRM1, PSPH, MUC1, HSD11B1L, SPAG8, TSPO2, PDE4C, STXBP3, MUC5AC, MXD1,
FAM221A, SSR1, GOLM1, FGD5-AS1, HRG, NAA50, ARHGAP39, CCR5, MAGOHB, S100A16

Low expression (510):
SCAND1, SAE1, TBC1D25, RNF25, CTNNBL1, KATNB1, MPI, PLK3, HDAC3, DHX8, ZNF446, TMEM109, C19orf25, CLK3, TSR2, STK36, SIRT2, GPR25, NFU1, CZIB, TAOK2, ZDHHC13, ROMO1, WHR1, PJA1,
ACD, DPAGT1, IGLV5-45, PCIF1, TCTA, ZPR1, PBX2, AAR2, GTPBP6, CEP250, RNF40, ARR3, RPUSD4, TP53RK, HINFP, REXO4, VCF2, XPO6, TOMM34, ARRDC1-AS1, SLC45A3, PPIL2, NDUFS7, IK, PDRG1,
TBCB, PIP4P2, ARMC6, ZDHHC8, MAPK14, ISOC2, CNMD, MAD2L1BP, TMEM222, GPANK1, PDPR, MTNAP1, RALY, IPO13, ZNF689, TRPC4AP, WDR83OS, PCSK7, SAYSD1, UPF1, MADD, ZNF428, NDUFS3, TSSC4, UBE2Z,
PSPC1, BRSK1, ZNF852, NDUFB8, SPA17, MPHOSPH8, GPKOW, KXD1, ARCN1, DRAP1, ZMYM5, MSL3, CSNK1G2, IFI27L2, GMDS, ZNF440, HAPLN3, AMPD2, HACL2, ASXL1, UBA1, SYMPK, IFT46, ARFRP1, DDX19A,
NAIF1, COG1, WDR13, MRPL28, PPP2R5D, RHOT2, ZNF26, TTC29, GOSR2, ZRSR2, MTCH1, UNC45A, FOXRED1, MLST8, RNF139, UQCC1, MCM3AP, SNX1, THAP8, MRPL27, SNAPC2, ACOT8, SGTA, DNTTIP1, ATG13,
KMT2A, PPFIA3, SSC4D, LRRC46, CELF3, POLR2C, PRR7, YIF1B, COX6B1, PSMD13, MUM1, RALGDS, DHX35, CTRL, ZMYM2, FKBP8, MAGED1, ARFGAP2, CLASP2, TAFA5, LEMD2, DAXX, POLR1C, OTUB1, ZW10,
PPP5C, CWC25, VARS1, HDHD5-AS1, ZSCAN22, SSBP4, TWF2, PLEKHJ1, MRPL35, PCBP4, MKS1, CC2D1B, CMTR1, PRRC2A, ZMAT2, GPI, RANGAP1, MRPS18B, DNPEP, ARL2BP, KBTBD4, FUS, ATP5F1A, SMPD1, ANKS3,
ZNF324, ACAD8, SUCLG1, NXF1, OGFR, RNF26, PLA2G2F, GLRA3, GFOD2, MAT2A, RXRB, CDK5RAP1, SPECC1L, ELL, TEPSIN, DYNLRB1, WDR27, ZNF700, PUS3, ZNF343, GGT7, KBTBD8, IFT52, UPRT, FAM174C,
ZSWIM3, SIAE, FYRD1, GPS1, HSP90AB1, DDX49, SPPL2B, C11orf68, BLCAP, SLC12A9, MRPS14, NCDN, PAFAH1B2, RNASEH2C, FMC1, AP2M1, URM1, UFSP1, ZSCAN10, TAGAP, NDST1, PSMB10, HLA-B, DYRK4, SMG9,
LOC100507221, EIF3H, METTL26, CD2BP2, RPAP1, KCTD2, SNTG1, ELP4, ABT1, FRMD5, PCCB, COL5A3, SLC35H1, FIZ1, EMD, ZNF708, HNRNPCL1, ABCA13, CBX6, HIRIP3, SNRPD2, PDE6H, CENPT, SNRNP70, STK11,
BCL2, ZNF202, CHSY3, CXXC1, FARSA, PCTP, SAMHD1, SMIM29, QTRT1, XPO4, UBTF, C12orf43, SLC66A2, IGLV2-14, GTF2H4, KLF16, RASAL3, VPS11, ZNF182, WFDC10B, RBM7, DCTN3, CEP164, NAPA, SEC14L1,
LHB, STK16, EIF2B5, NIPAL2, TMEM39B, BBC3, CFAP97, IL34, KCNIP3, ARHGEF40, PPIH, TMEM160, SZRD1, GABRB1, SLC25A6, SNRPC, BARX1, ABHD16A, PIK3R2, SNX17, METTL22, ERGIC3, UBL7, NEK1, H2AX,
RASSF1, AGXT, HCFC2, MEGF10, ARID5A, HLA-F, DPF2, SIRAL1, CIAPIN1, PIK3C3, OGFRL1, WDR83, EXOC7, HM13, ZNF273, PEX19, U2AF1L4, CCDC32, ZFAND3, TFPT, TJAP1, BYSL, SUPT6H, AKAP8L, PPP2R1A,
BAZ2A, RRP8, ZNF823, SYS1, CDK16, JMJD4, SKIC2, KDM4A, NELFB, XRCC1, VARS2, POLDIP3, WDR54, CSNK2B, HEY2, MED16, ELMOD3, DCTN4, TTC31, VPS16, SLC35A4, C12orf75, NUBP1, PQBP1, LOC100506922,
SARS1, RUSF1, ACTR1A, TSLIG2, INTS14, GGA3, RING1, NT5C3B, ISX, FBXW5, ZNF827, HLA-C, RPS6KB2, UQCRB, NAT10, DCTD, SNX11, CNPPD1, GATD3, SNHG11, ERF, ST6GALNAC6, TMUB1, DXO, RPS21,
HMOX2, GALK1, PSMD3, PLEKHG5, NRL, CDC14A, MLXIPL, NONO, PCSK1N, EIF5A, TRIM39, CCDC85B, NFKBIL1, ZNF207, SLC3A1, PRMT6, PAIP2, CBFA2T2, RAB1B, SLC6A12, ELP6, XPO5, RNF220, RHCE, EI24,
SERPINA3, TTPAL, GLB1L, UNK, TGFBRAP1, KLHL12, LOC257396, WNT7A, LDB1, DCPS, SNU13, CDKN2AIP, RNH1, TXN2, BCKDK, THRAP3, ATXN2L, COMMD1, ATXN7L1, ZSCAN32, PSKH1, CHMP6, GLTPD2, SLC25A51, MYG1,
KCTD5, FBXO3, MRPL37, HARS1, PCDH8, FBXO8, TM9SF4, C6orf89, IDH3B, ZC2HC1A, SURF6, TBCEL, RNF111, TMEM151A, MSANTD2, H3C8, RNF123, TPP1, BARHL1, CCDC22, SIK3, ETFB, ZNF33B, EARS2, CALCOCO2,
TMEM218, FAAP20, ZNF688, HSD17B1, CTDSP2, ZCCHC3, PFDN1, NSMAF, CIRBP, UNC50, ZNF175, DERL1, PLBD2, ARAF, SART1, EHMT2, LOC100630918, OAZ2, PLEKHM2, DELE1, MAPRE1, IDH3G, SMYD5, STX12, NDUFA13,
SHFL, BTF3, ETV7, SLC29A1, LOC100506974, GALT, TRPM6, MTMR14, SLC60A2, MRPS10, SLC22A23, C6orf47, OTUD5, C2orf42, KAT5, ZNF408, OAF, MTCL2, TUBB, BAP1, NPPC, TFIP11, CYB561D1, UNC13B, CTDSP1,
IST1, DGUOK, MRRF, SETD5, TOMM40L, LUC7L, RPP25L, PRDM10, THG1L, RRM2B

Gene list: NCIH2110
disease: non-small cell lung cancer (lung primary) (Cell Line Ontology, CLO_0008054)
